microRNA set: Pogz
Species: Mus musculus
Database: miEAA, NPInter mature

microRNAs (6):
mmu-miR-208a-3p mmu-miR-499-5p mmu-miR-344d-3p mmu-miR-410-3p mmu-miR-344e-3p mmu-miR-208b-3p
